Kinase: PRKDC (protein kinase, DNA-activated, catalytic subunit)
Organism: Homo sapiens
Source: KEA3, PTMsigDB library
Content: substrates from PTMsigDB

Substrates (42):
LIG4, TOP1, NFKB1, CASP2, XRCC1, XPA, XRCC5, PNPT1, TP53, CDKN1B, DCLRE1C, XRCC6, POU2F1, NABP2, HNRNPU, HOXA11, POLL, AIRE, PDX1, SRF, TDP1, IGFBP3, IRF3, PRKDC, HSP90AA1,
VCP, USF1, VIM, H1-2, GOLPH3, CHEK2, POLR2A, AKT1, RAG2, H2AX, NHEJ1, FH, XRCC4, RPA2, MED1, FUS, WRN
